Phenotype: impaired eosinophil chemotaxis
Species: Mus musculus
Database: Mouse Genome Informatics, Mammalian Phenotype annotations of single-gene genotypes
Description: defect in the movement of eosinophils guided by a specific chemical concentration gradient
Identifier: MP:0008724
Synonyms: decreased eosinophil migration; impaired eosinophil migration; reduced eosinophil migration
Parent terms: is a abnormal eosinophil physiology; is a abnormal cell chemotaxis

Genes whose perturbation gives this phenotype (2):
- Ccr3 (C-C motif chemokine receptor 3): Ccr3<tm1Cge>/Ccr3<tm1Cge> PMID:11830666
- Stat6 (signal transducer and activator of transcription 6): Stat6<tm1Gru>/Stat6<tm1Gru> PMID:12960353
